# Nfkbiz (nuclear factor of kappa light polypeptide gene enhancer in B cells inhibitor, zeta)

Organism: Mus musculus
Source: TFLink, small-scale evidence

Targets (2):
- Nfkbiz (nuclear factor of kappa light polypeptide gene enhancer in B cells inhibitor, zeta): inferred by curator [TRRUST]; PMID 29087512, 15527973
- Nfkb1 (nuclear factor of kappa light polypeptide gene enhancer in B cells 1, p105): inferred by curator [TRRUST]; PMID 15618216, 29087512, 12831461
